Disease: BH4-deficient hyperphenylalaninemia A
Species: Danio rerio
Database: Alliance of Genome Resources disease annotations
Description: A tetrahydrobiopterin (BH4)-deficient hyperphenylalaninemia that is characterized by hyperphenylalaninemia, depletion of the neurotransmitters dopamine and serotonin, and progressive cognitive and motor deficits that has material basis in autosomal recessive inheritance of mutation in the gene encoding 6-pyruvoyl-tetrahydropterin synthase (PTS) on chromosome 11q23.1.
Identifier: DOID:0090106
Synonyms: 6-pyruvoyl-tetrahydrobiopterin synthase deficiency; 6-pyruvoyl-tetrahydropterin synthase deficiency; HPABH4A; Hyperphenylalaninemia, BH4-Deficient, Type A; Hyperphenylalaninemia due to 6-pyruvoyltetrahydropterin synthase deficiency; PTS Deficiency
Parent terms: is a autosomal recessive disease; is a tetrahydrobiopterin (BH4)-deficient hyperphenylalaninemia; is a phenylketonuria
Evidence codes: IEA electronic annotation

Associated genes (1):
- pts (6-pyruvoyltetrahydropterin synthase): implicated via orthology, IEA based on PTS (Hsa), Pts (Mmu)
